CD147-gamma-secretase complex (APH-1a, PS-1, PEN-2, NCT variant)
Homo sapiens, Harmonizome dataset CORUM Protein Complexes

A protein complex that has aspartic-type endopeptidase activity, and contains a catalytic subunit, presenilin (PS), that is a prototypical member of the GxGD-type aspartyl peptidases. The complex also contains additional subunits, including nicastrin, APH-1, PEN-2, and a regulatory subunit, CD147. Gamma-secretase cleaves several transmembrane proteins including the cell surface receptor Notch and the beta-amyloid precursor protein. (Gene Ontology, GO_0070765)

Link: http://mips.helmholtz-muenchen.de/genre/proj/corum/complexdetails.html?id=142
Set type: protein complex
Association: protein-protein complex associations from curated complexes
Measurement: association by literature curation

Genes (5):
- APH1A (aph-1A gamma-secretase subunit)
- BSG (basigin (Ok blood group))
- NCSTN (nicastrin)
- PSEN1 (presenilin 1)
- PSENEN (presenilin enhancer, gamma-secretase subunit)
